Set: Spleen Atrophy MP:0003643
Species: Mus musculus
Database: Enrichr library MGI Mammalian Phenotype Level 4 2024
Set type: genes associated with a phenotype
Resource: http://www.informatics.jax.org/

Genes (19):
Abl1, Asxl1, Bcl2, Cd2ap, Htra2, Ifng, Nfkb2, Nfkbia, Nkx2-3, Psip1, Rora, Rrm2b, Scg5, Stk36, Tcf3, Tdp2, Tert, Traf2, Wwox
